Organism: Escherichia coli K-12
Source: Gene Ontology annotations
Aspect: biological process
Evidence codes: IBA biological aspect of ancestor; IDA direct assay; IEA electronic annotation; IGI genetic interaction

Genes annotated directly (3):
- lysU: acts upstream of or within, IGI with lysS PMID:7782306 | involved in, IDA PMID:7782306; IEA; IBA
- epmA (EF-P-lysine lysyltransferase): involved in, IEA; IBA
- lysS (lysine--tRNA ligase): acts upstream of or within, IGI with lysU PMID:7782306 | involved in, IEA; IBA

GO term: lysyl-tRNA aminoacylation
The process of coupling lysine to lysyl-tRNA, catalyzed by lysyl-tRNA synthetase. The lysyl-tRNA synthetase is a class-II synthetase. The activated amino acid is transferred to the 3'-OH group of a lysine-accetping tRNA.
Identifier: GO:0006430
Parent terms: is a tRNA aminoacylation for protein translation
